CTV-1
Homo sapiens, Harmonizome dataset Sanger Dependency Map Cancer Cell Line Proteomics

cell line derived from T-Lymphoblastic Leukemia Unknown (Cell Model Passports, SIDM00951)

Link: https://cellmodelpassports.sanger.ac.uk/passports/SIDM00951
Set type: cell line
Association: gene-cell line associations by differential expression of genes across cell lines
Measurement: protein expression by mass spectrometry

Higher abundance (100):
- ABRACL (ABRA C-terminal like)
- ACADM (acyl-CoA dehydrogenase medium chain)
- ACAT2 (acetyl-CoA acetyltransferase 2)
- ADA (adenosine deaminase)
- ADSL (adenylosuccinate lyase)
- ALDOC (aldolase, fructose-bisphosphate C)
- ALG13 (ALG13 UDP-N-acetylglucosaminyltransferase subunit)
- ANKMY2 (ankyrin repeat and MYND domain containing 2)
- ANKS1B (ankyrin repeat and sterile alpha motif domain containing 1B)
- AP4S1 (adaptor related protein complex 4 subunit sigma 1)
- ARID1B (AT-rich interaction domain 1B)
- ARL2BP (ARF like GTPase 2 binding protein)
- ASF1A (anti-silencing function 1A histone chaperone)
- ATXN10 (ataxin 10)
- BZW1 (basic leucine zipper and W2 domains 1)
- CAB39 (calcium binding protein 39)
- CAB39L (calcium binding protein 39 like)
- CAPG (capping actin protein, gelsolin like)
- CAPZA1 (capping actin protein of muscle Z-line subunit alpha 1)
- CASP3 (caspase 3)
- CDC40 (cell division cycle 40)
- CDC42 (cell division cycle 42)
- CDK1 (cyclin dependent kinase 1)
- CDK2 (cyclin dependent kinase 2)
- CMPK2 (cytidine/uridine monophosphate kinase 2)
- COL12A1 (collagen type XII alpha 1 chain)
- CPOX (coproporphyrinogen oxidase)
- CXXC5 (CXXC finger protein 5)
- DDAH1 (dimethylarginine dimethylaminohydrolase 1)
- DDAH2 (DDAH family member 2, ADMA-independent)
- DHPS (deoxyhypusine synthase)
- DNAJC9 (DnaJ heat shock protein family (Hsp40) member C9)
- DPP3 (dipeptidyl peptidase 3)
- DUT (deoxyuridine triphosphatase)
- ECHDC1 (ethylmalonyl-CoA decarboxylase 1)
- ESD (esterase D)
- FDFT1 (farnesyl-diphosphate farnesyltransferase 1)
- FDPS (farnesyl diphosphate synthase)
- GMPR2 (guanosine monophosphate reductase 2)
- GTF3C5 (general transcription factor IIIC subunit 5)
- HAT1 (histone acetyltransferase 1)
- HEBP2 (heme binding protein 2)
- HLA-E (major histocompatibility complex, class I, E)
- HMGCS1 (3-hydroxy-3-methylglutaryl-CoA synthase 1)
- IAH1 (isoamyl acetate hydrolyzing esterase 1 (putative))
- IDI1 (isopentenyl-diphosphate delta isomerase 1)
- IQGAP2 (IQ motif containing GTPase activating protein 2)
- IRAK4 (interleukin 1 receptor associated kinase 4)
- ITGAL (integrin subunit alpha L)
- LCK (LCK proto-oncogene, Src family tyrosine kinase)
- LIG1 (DNA ligase 1)
- LSM4 (LSM4 homolog, U6 small nuclear RNA and mRNA degradation associated)
- LSM6 (LSM6 homolog, U6 small nuclear RNA and mRNA degradation associated)
- MED25 (mediator complex subunit 25)
- MOB2 (MOB kinase activator 2)
- MORF4L1 (mortality factor 4 like 1)
- MRFAP1 (Morf4 family associated protein 1)
- MVD (mevalonate diphosphate decarboxylase)
- NUDT1 (nudix hydrolase 1)
- NUP43 (nucleoporin 43)
- PAGE5 (PAGE family member 5)
- PAK2 (p21 (RAC1) activated kinase 2)
- PCMT1 (protein-L-isoaspartate (D-aspartate) O-methyltransferase)
- PCNA (proliferating cell nuclear antigen)
- PDCD10 (programmed cell death 10)
- PM20D2 (peptidase M20 domain containing 2)
- PPIH (peptidylprolyl isomerase H)
- PPIL3 (peptidylprolyl isomerase like 3)
- PSMG2 (proteasome assembly chaperone 2)
- RBBP4 (RB binding protein 4, chromatin remodeling factor)
- RBM3 (RNA binding motif protein 3)
- RBM39 (RNA binding motif protein 39)
- RNASEH2A (ribonuclease H2 subunit A)
- RNF181 (ring finger protein 181)
- RTCA (RNA 3'-terminal phosphate cyclase)
- SACK1H (scaffolding CK1 anchoring protein H)
- SCAF8 (SR-related CTD associated factor 8)
- SH3BGRL (SH3 domain binding glutamate rich protein like)
- SLFN5 (schlafen family member 5)
- SMAP1 (small ArfGAP 1)
- SNX3 (sorting nexin 3)
- SP4 (Sp4 transcription factor)
- STAT3 (signal transducer and activator of transcription 3)
- STAT5B (signal transducer and activator of transcription 5B)
- SYNCRIP (synaptotagmin binding cytoplasmic RNA interacting protein)
- TES (testin LIM domain protein)
- TFRC (transferrin receptor)
- THYN1 (thymocyte nuclear protein 1)
- TMSB4X (thymosin beta 4 X-linked)
- TSLIG3B (tRNA splicing ligase complex subunit 3B)
- UBASH3B (ubiquitin associated and SH3 domain containing B)
- UBE2L6 (ubiquitin conjugating enzyme E2 L6)
- UBL5 (ubiquitin like 5)
- UGP2 (UDP-glucose pyrophosphorylase 2)
- USP11 (ubiquitin specific peptidase 11)
- VTA1 (vesicle trafficking 1)
- WDR91 (WD repeat domain 91)
- WFIKKN2 (WAP, follistatin/kazal, immunoglobulin, kunitz and netrin domain containing 2)
- ZC3HAV1L (ZC3HAV1 like)
- ZMIZ1 (zinc finger MIZ-type containing 1)

Lower abundance (98):
LMAN2L, MAVS, GAA, MAP2K3, SDF4, SUN1, QSOX2, WDR12, FAR1, TUT1, NSA2, PNPLA4, PRKAR1B, RMDN3, ZCCHC8, TRIM29, MALSU1, TST, MVB12A, SYNE3, HMGA1, DDX27, TRAP1, TRA2A, WDR5,
LOC105378759, WIZ, CLPP, MCL1, ERAL1, SCAMP1, PSPC1, ALDH1A2, REPIN1, CLPB, CDCP1, UBN1, CFAP70, C5orf24, EMD, RAB23, ABCC4, SMARCA1, LIN7C, MECP2, CTTN, HTRA2, LMTK2, S100A13, POLR1E,
YIPF4, COLGALT1, MTOR, MGAT2, RRP36, POLR1B, ZDHHC13, FKBP8, DHRS7B, RRP8, ACOT8, NUP214, CKAP4, LOC105374608, ATG7, DNAJC1, ASB6, GNA13, EXD2, NGDN, KNG1, SCRN2, ENDOD1, SNX4, RBM4B,
GBA1, MRPL10, CORO1B, HDHD3, PTPMT1, EPB41L2, TTC17, ACTR5, TGOLN2, FLOT2, ATPAF1, RPS19P3, PDZD8, NGLY1, COG1, REEP4, OR7E7P, GTPBP3, PLXNB2, DNAJC10, RNF170, MFN2, KIAA2013
